Organism: Homo sapiens
Source: Harmonizome dataset Kinase Library Serine Threonine Kinome Atlas
Set type: kinase
Association: substrate-kinase associations from high-thorughput phosphoproteomics data
Measurement: protein phosphorylation by PSPA

Genes (100):
IL2RA HEXIM1 NCBP1 PPP1R11 KIAA1671 TP53RK BTK PRICKLE3 EMSY HEATR3 TOR4A WNK1 PLXNB1 SCAF1 CDK13 UBE2O LARP1 CDKN1A BRCA1 KIF23 TRA2A PPP1R8 PDE3A H2BC3 MYO3A
RACGAP1 THOC5 PBRM1 CRYBG1 FRMD4B PELI1 VASP WDR62 RPS6 SF3B1 PIP5K1C DMXL1 RPL15 S1PR1 BAHD1 TRPS1 MVD SOX9 SRSF2 PIGB ATR ERBB2 MLPH DEPDC5 CTDSPL2
OBSCN TP53BP1 GRK7 DAPK3 GPR15 MAP3K11 RARG PREX1 RNF111 CDR2L ATOSB RARA PRKD3 PRKD1 PYGO2 STIM1 CDCA2 CDCA7 CHKB CHERP IL1A KCNN2 ANKRD33B PRM2 SRRM2
ARHGAP21 KCNH2 GRWD1 RALA POU5F1 SETD1A SLX9 RBM15B NELFA TWIST1 SETD2 DGAT1 LIMK1 LIMK2 AURKB AURKC JMJD6 CLK1 BAG6 SUN2 SUN1 SF1 NHS CEP170 NUMA1

Gene set: ROCK1
Rho-associated, coiled-coil containing protein kinase 1. This gene encodes a protein serine/threonine kinase that is activated when bound to the GTP-bound form of Rho. The small GTPase Rho regulates formation of focal adhesions and stress fibers of fibroblasts, as well as adhesion and aggregation of platelets and lymphocytes by shuttling between the inactive GDP-bound form and the active GTP-bound form. Rho is also essential in cytokinesis and plays a role in transcriptional activation by serum response factor. This protein, a downstream effector of Rho, phosphorylates and activates LIM kinase, which in turn, phosphorylates cofilin, inhibiting its actin-depolymerizing activity. [provided by RefSeq, Jul 2008] (NCBI Entrez Gene Database, 6093)
